Gene list: synthesizing
Species: Homo sapiens
Database: Harmonizome dataset GeneRIF Biological Term Annotations
Set type: biological term
Association: gene-biological term associations from literature-supported statements describing functions of genes
Measurement: association by literature curation

Genes (20):
C1GALT1C1, HBB, HS3ST5, HSD17B2, CHAT, CYP7A1, IFNG, CYP2D6, HSD17B1, NSDHL, ACOD1, F13A1, AKR1C2, CFI, CFTR, IL1B, AKR1C3, CCN2, CFH, GABRA1
